Organism: Mus musculus
Source: miEAA, GO Annotations indirect mature

microRNAs (17):
- mmu-miR-297b-3p
- mmu-miR-466d-3p
- mmu-miR-467g
- mmu-miR-34a-5p
- mmu-miR-466a-3p
- mmu-miR-669f-3p
- mmu-miR-1903
- mmu-miR-466n-3p
- mmu-miR-411-5p
- mmu-miR-802-5p
- mmu-miR-207
- mmu-let-7b-5p
- mmu-miR-694
- mmu-miR-323-3p
- mmu-miR-345-3p
- mmu-miR-466e-3p
- mmu-miR-669m-3p

microRNA set: organic anion transport (GO:0015711)
